Organism: Homo sapiens
Source: miEAA, miRBase Seed family mature

microRNAs (1):
- hsa-miR-3613-5p

microRNA set: GUUGUAC
